Increased Body Weight (MP:0001260)
Mus musculus, Enrichr library KOMP2 Mouse Phenotypes 2022

Set type: genes associated with a phenotype
Resource: https://www.mousephenotype.org/

Genes (16):
Tmem132b, Frmd5, Foxp2, Ppp3ca, Ndufaf6, Cdh1, Bpnt2, Kdm8, Kptn, Mfrp, Hsf2bp, Trnt1, Ndufs3, Mta3, Magi2, Xbp1
